Cell type: Proximal S2 cell, Epithelium
Species: Mus musculus
Database: CellMarker 2.0
Papers: Renal-Tubule Epithelial Cell Nomenclature for Single-Cell RNA-Sequencing Studies. Journal of the American Society of Nephrology : JASN 2019 (PMID 31253652)
Tissue: Epithelium
Condition: normal

Marker genes (1):
- Slc22a6 (solute carrier family 22 (organic anion transporter), member 6): review (PMID 31253652)
